DAPK2 human kinase ARCHS4 coexpression
Homo sapiens, Enrichr library ARCHS4 Kinases Coexp

Set type: genes whose expression correlates most with the named gene across public RNA-seq samples
Resource: http://amp.pharm.mssm.edu/archs4

Genes (299):
ASB10 OBSCN C2orf81 MYOM3 SLC26A8 SMYD1 BCL2L14 NPHP1 RP11-286N22.8 CTD-2245F17.3 OLA1P3 ORC4 NMNAT1 TMEM192 TRIM7 PYGM ASB2 ADAMTSL3 PSPN TNNI2 CFAP92 HERC2P5 SCIMP MYH2 ATP1A4
TMEM116 CACNA1S RP11-153I24.5 C5AR2 MRLN ZBTB8B LDB3 MYLK3 SLN SCN4A TBC1D8B MYBPC2 DISP2 C10orf71 SLC25A16 SHISA9 EFCAB12 MEFV HCAR1 CTD-2521M24.4 KIR3DX1 TNNC1 ZNF506 HJV FAM241A
MYO18B XKR9 LRRC57 ZNF891 MYOT KLHL41 IZUMO2 HMGB1P39 PCDHGA8 ACBD7 CNBD2 KBTBD12 WDPCP FBP2 XIRP2 MYF6 CASQ1 OR7D2 ASB4 CFAP97D1 MORN3 FBXO40 MYLK4 PPP5D1P MARVELD3
RP11-586D19.1 MGAT4C ZKSCAN3 MSS51 CFLAR AL354828.2 FBXL18 SLC9A4 HELB PCDHB1 ZNF713 CCDC125 DENND2C KCNJ15 ZNF283 KCNK6 MANSC1 PCDHGA6 ABCA9 ATP2A1 NLRP12 MPV17L CTC-281F24.3 MYPN ABRA
ASPA XPNPEP3 CYSLTR1 ASB18 ADGRD2 RASGRP3 PDE4C ASB11 GTF2IRD2 TMEM38A KREMEN1 RP11-339B9.1 MYOM1 CA3 CYB5R4 TMEM182 OLA1P2 ACOT11 RILPL1 TRIM54 NRAP CCNB3P1 TMEM212 MTO1 KCNA7
FBXO27 HERC2P8 FITM1 RPL3L ADSS1 EFCAB11 MCF2L2 CNKSR3 ART3 CFAP69 TXLNB TRIM72 ZNF665 MYBPC1 C2orf92 SLC52A1 RP11-766F14.2 ADAMTS4 ZNF383 ANKRD23 ART1 MRPS17P1 PCDHA4 KPNA5 OPA3
CLIC5 PPP1R3A PLA2G4C STYXL2 ZBTB25 TNNT1 TCEANC2 NEB ZBTB8A MYADML2 NPFFR1 CSRP3 CHST12 KLF2P4 SULT1B1 ADPRHL1 NXPE3 SVIL GEMIN6 CLN3 TAF8 SGCA SMTNL1 NRDE2 WTIP
KLHL33 PPDPFL PLIN5 ORAI2 OPHN1 SMCO1 RP5-1000K24.2 LRRC2 CYB5R5 UNC45B SLC25A30 GALR1 PERM1 ZNF774 RPL7P3 ZNF26 COX7A1 TNNT3 BCAS4 ASB3 LMOD2 RPS6KA5 CCDC122 RYR1 SMPX
PLEKHM1P1 ZNF674 P2RX5-TAX1BP3 ZNF90P3 PARP15 TSLIG3C MYOZ3 PCSK7 ZNF844 STAC3 CKMT2 SLC25A45 RP11-307A17.2 ZNF70 MYOM2 WFDC1 MAS1 AP4S1 AGO3 HYPK ZNF556 CEACAM22P BNIP3P28 SYNPO2L ENO3
AAMDC PDLIM3 FHL1 CA5A MYL3 TOGARAM2 RPP14 CATSPER2 CDKL5 YIPF4 PEBP4 TNNC2 TACC2 AMPD1 SLC14A2 CNR2 FAM221A PGAM2 PDE11A HNRNPA1P54 RAD51D PKD1L2 APOBEC2 NOS1 MYLK2
ACTN2 ZNF333 DHRS7C AC073065.3 KLHL40 NT5C1A ABCC9 COQ8A TRIM73 GK5 SHE KCNJ11 PEX26 PRKAG3 TMOD4 TRDN AC110926.4 C4orf36 MYOZ1 KLHL38 SPACA6 TMEM266 DUSP29 TLCD2 TMEM213
SRL CMYA5 USHBP1 CAPN3 PHKG1 RP11-451G4.2 PTGES3L SPATA6L KCNV1 ZNF445 RP11-484L7.2 MB NUGGC KCNG4 ZNF8 C15orf40 LRRC39 LRRC30 AGBL1 SLC35E3 ZNF793 AP1M1 TCAP PCBD2
